microRNA set: GO0009312 oligosaccharide biosynthetic process
Species: Homo sapiens
Database: miEAA, miRWalk GO mature

microRNAs (20):
- hsa-miR-124-3p
- hsa-miR-122-5p
- hsa-miR-21-5p
- hsa-miR-484
- hsa-miR-1-3p
- hsa-miR-30c-5p
- hsa-miR-335-5p
- hsa-miR-15b-5p
- hsa-miR-148b-3p
- hsa-miR-128-3p
- hsa-miR-375-3p
- hsa-miR-18a-5p
- hsa-miR-26b-5p
- hsa-miR-215-5p
- hsa-miR-7-5p
- hsa-miR-186-5p
- hsa-miR-16-5p
- hsa-miR-155-5p
- hsa-miR-192-5p
- hsa-miR-30a-5p
